GO term: retinal pigment epithelium development
Species: Danio rerio
Database: Gene Ontology annotations
Description: The progression of the retinal pigment epithelium over time, from its initial formation to the mature structure. The retinal pigment epithelium is the melanin-containing layer of cells between the retina and the choroid that absorbs scattered and reflected light and removes waste products produced by the photoreceptor cells.
Identifier: GO:0003406
Parent terms: is a epithelium development; part of retina development in camera-type eye
Aspect: biological process
Evidence codes: IBA biological aspect of ancestor; IEA electronic annotation; IGI genetic interaction; IMP mutant phenotype; ISS sequence or structural similarity

Genes annotated directly (13):
- cldn19 (claudin 19): involved in, IBA
- atp6v0d1 (ATPase H+ transporting V0 subunit d1): acts upstream of or within, IMP PMID:18836173
- pikfyve (phosphoinositide kinase, FYVE finger containing): acts upstream of or within, IMP PMID:41643834
- yap1 (Yes1 associated transcriptional regulator): acts upstream of or within, IGI with ZFIN:ZDB-GENO-160122-4 PMID:26209646; IMP PMID:26209646
- crx (cone-rod homeobox): involved in, IEA
- bmp7b (bone morphogenetic protein 7b): acts upstream of or within, IMP PMID:35372349
- nsfb (N-ethylmaleimide-sensitive factor b): acts upstream of or within, IMP PMID:26618645
- otx2a (orthodenticle homeobox 2a): acts upstream of or within, IGI with ZFIN:ZDB-GENO-130107-2, ZFIN:ZDB-MRPHLNO-060620-3, ZFIN:ZDB-MRPHLNO-060620-5 PMID:23139843; IGI with ZFIN:ZDB-MRPHLNO-060411-1, ZFIN:ZDB-MRPHLNO-060620-3, ZFIN:ZDB-MRPHLNO-060620-5 PMID:23139843; IGI with ZFIN:ZDB-MRPHLNO-060620-3, ZFIN:ZDB-MRPHLNO-060620-5 PMID:23139843 | involved in, IEA
- tbc1d32 (TBC1 domain family, member 32): involved in, ISS
- atp6ap1b (ATPase H+ transporting accessory protein 1b): acts upstream of or within, IMP PMID:18836173
- tyrp1a (tyrosinase-related protein 1a): acts upstream of or within, IGI with ZFIN:ZDB-MRPHLNO-091217-5, ZFIN:ZDB-MRPHLNO-091218-5 PMID:27141993
- otx1 (orthodenticle homeobox 1): acts upstream of or within, IGI with ZFIN:ZDB-MRPHLNO-060411-1, ZFIN:ZDB-MRPHLNO-060620-3, ZFIN:ZDB-MRPHLNO-060620-5 PMID:23139843 | involved in, IEA
- otx2b (orthodenticle homeobox 2b): acts upstream of or within, IGI with ZFIN:ZDB-GENO-130107-2, ZFIN:ZDB-MRPHLNO-060620-3, ZFIN:ZDB-MRPHLNO-060620-5 PMID:23139843; IGI with ZFIN:ZDB-MRPHLNO-060411-1, ZFIN:ZDB-MRPHLNO-060620-3, ZFIN:ZDB-MRPHLNO-060620-5 PMID:23139843; IGI with ZFIN:ZDB-MRPHLNO-060620-3, ZFIN:ZDB-MRPHLNO-060620-5 PMID:23139843 | involved in, IEA
